GO term: interleukin-23 receptor activity
Species: Rattus norvegicus
Database: Gene Ontology annotations
Description: Combining with interleukin-23 and transmitting the signal from one side of the membrane to the other to initiate a change in cell activity.
Identifier: GO:0042020
Synonyms: IL-23 receptor activity; IL-23R
Parent terms: is a cytokine receptor activity
Aspect: molecular function
Evidence codes: ISO sequence orthology

Genes annotated directly (2):
- Il12rb1 (interleukin 12 receptor subunit beta 1): contributes to, ISO
- Il23r (interleukin 23 receptor): contributes to, ISO
